GO term: ribophagy
Species: Drosophila melanogaster
Database: Gene Ontology annotations
Description: The selective degradation of mature ribosomes by macroautophagy.
Identifier: GO:0034517
Parent terms: is a macroautophagy
Aspect: biological process
Evidence codes: IBA biological aspect of ancestor

Genes annotated directly (1):
- Atg17 (Autophagy-related 17): involved in, IBA
